# pheromone sensitivity: normal

Organism: Candida albicans SC5314
Source: Candida Genome Database phenotype annotations

Sensitivity to mating pheromones produced by cells of the opposite mating type.

Genes whose perturbation gives this phenotype (1):
- SST2 (GTPase-activating protein): null, heterozygous diploid, classical genetics, reintegrant PMID:16400182
